# Alzheimer's disease 3

Organism: Rattus norvegicus
Source: Rat Genome Database disease ontology annotations
Evidence codes: ISO sequence orthology; ISS sequence or structural similarity

An Alzheimer's disease that has material basis in mutation in the presenilin-1 gene (PSEN1) on chromosome 14q24.

Genes annotated directly (3):
- Apoe (apolipoprotein E): ISO from OMIM; ISO from ClinVar PMID:10432380
- Kif5c (kinesin family member 5C): ISO PMID:24569455
- Psen1 (presenilin 1): ISO from OMIM; ISO from ClinVar PMID:10090481; ISO from ClinVar PMID:25921538; 2 more

Identifier: DOID:0110042
Synonyms: AD3; Alzheimer disease 3; Alzheimer disease 3, early-onset; Alzheimer disease familial 3; Alzheimer disease, familial, type 3; Alzheimer disease, type 3
Parent terms: is a autosomal dominant disease; is a Alzheimer's disease
Child terms with annotated genes: Alzheimer's Disease, Familial, 3, with Spastic Paraparesis (2)
